Organism: Homo sapiens
Source: Harmonizome dataset Allen Brain Atlas Prenatal Human Brain Tissue Gene Expression Profiles
Set type: tissue
Association: gene-tissue associations by differential expression of gene across tissues
Measurement: gene expression by microarray

High expression (1641):
GABRQ, SIGLEC6, LOC441666, NUDT19, SYBU, GAPDH, KRTAP5-10, PXYLP1, LOC100131482, ERICH4, NCKAP1, NCR3, TENM1, ZNF45, SV2B, ASB15, COX8C, IL2RG, ZBTB6, PILRB, SPDYE1, ASAH2, MET, YWHAEP5, CAMK4,
FAM225A, MYH3, YWHAE, MBLAC1, FAM187B, SLC10A7, DMRT1, LINC00313, DCAF4L2, LOC649305, CALHM3, SLC26A1, TRIM54, MDN1, CD163L1, TAF1L, MIR155HG, MAB21L4, KRTAP5-8, HAUS2, LMTK2, C1QL3, C10orf53, TFF1, FLJ33534,
DEFB123, PCDHGB1, DCN, LY6D, ZACN, IL27, LOC441455, HHLA2, GORASP1, RNFT1, PCDHGB3, MFAP3L, AADACL4, DNAH3, TGIF2LY, ALS2CL, PCNX4, TOLLIP, THOC7, CTBP1-DT, GPT, OR52K2, SPDYE5, RPS8, KIAA1328,
DSEL, ZNF284, LRFN1, ZFP69, PIN4P1, OR51D1, RDH14, INSL4, H3Y1, USP46, OR10K1, RPL14, STARD8, OR4F3, F2, CBLC, PIK3C2G, STK31, DEFB115, OR5H6, LOC100132644, AARS2, APOD, PCDHGA12, SUMO4,
COMMD6, IL17F, GRIN2D, TMEM150B, SLC2A3P1, ZNF16, EEF1A1P32, KRTAP1-3, GNAQ, SESTD1, KRTAP20-2, LOC729222, WBP1L, TAPBPL, AGTPBP1, LOC100130507, PLGLB1, TMEM278, ZNF565, NUTM2F, ZNF708, SERPINB7, DCSTAMP, LINC00900, CCDC183,
MYMK, MCAT, MYL2, MAPRE3, ZFP2, ZNF791, DCAF12L1, RPS16, FAM8A1, MYLK4, SLC31A2, LOC440934, PLLP, EFNB1, MRPL42P5, ZNF195, CPB1, PPID, CHP1, ADGRG3, LRRC4B, TRAK1, FER1L4, TRAPPC6B, SYNPR,
PFDN4, AQP10, ADGRF1, GUCY2C, PIK3R1, LINC00115, NUTM2E, SMIM8, SAMD10, SLC6A15, IL1RN, ZBED11, LOC441528, CYP1A1, C2orf69, KREMEN2, NBPF7P, SPAG11B, WRNIP1, CLDN16, GDNF, ZNF75A, ZNF525, CCNC, KCNJ1,
KRTAP21-1, BMPR2, AFDN-DT, FAM201A, P2RY11, NAG18, OR8H2, PBDC1, INPP5B, RNF2, MAFG-AS1, NUP188, LOC284912, PABPC1P2, ZNF782, ACSBG2, UAP1, SPPL2C, PTPRO, SWSAP1, ACVR1B, PRAMEF12, TRPV5, CERS3, MAFA,
GPR160, CCDC144NL, FAM218A, SHISA7, SLC5A10, TMOD2, TSSK1B, PRSS36, LOC392352, BMS1P2, CETN4P, ZNF738, FAM223A, ACACB, FAM110D, NELL2, ERVMER34-1, ATRNL1, MGAT1, TNFRSF13C, DNAJC28, TRIM15, PROSER3, ATP5PDP3, SH2D4B,
SSTR4, GTF2H4, COX6C, CXCL5, STX18, RPL13AP20, LOC643630, ADCYAP1R1, PRSS47P, LOC220077, CHPF, ZNF611, NOXRED1, LRRC2, TPTEP1, GPR157, LOC100288560, DLGAP2, UMODL1, ZPR1, CDHR3, ZBTB37, DEPP1, HEXIM2, GIT2,
AURKC, HTR7, EGR3, CADM3, CCDC82, CHST5, ZNF99, LMF2, ADAM20, CELF3, OR4D2, ARID3C, SNX18, CEACAM19, DUSP19, CSGALNACT1, LINGO4, GIPR, RSL24D1P11, PCDHB6, TAAR2, SH3BP1, ODF2L, HMGXB4, KRTAP8-1,
XYLB, VSTM2B, YIPF2, OR1F2P, PDE3A, GNRH2, HEXA-AS1, ERC2-IT1, CALM2, MROH1, SLC30A5, ALKAL2, FUT2, KRTAP20-1, IL34, ARPC3P3, DIRC1, PCED1A, CYP2B6, CDC50B, SMIM11, LOC647030, TOR1B, SMIM13, EYS,
TEX44, OR56B1, NCR1, TXNDC16, ZNF575, HPX, F9, STEAP4, MIR137HG, EVX1, PCSK2, EEF1B2, C6orf58, CSTL1, EDEM1, ZNF365, KRTAP10-6, FLG, TPT1P13, BHLHA15, PIWIL4, OR7D2, UBP1, CCDC78, MYEOV,
ZSWIM5, GPSM1, ITSN2, GGT3P, CNTN3, SGPP1, WHR1, LINC00652, CXCR1, RPL26L1, HAO2, RNF113B, UTRN, PCBP4, GGA2, ENPP7, MAL, CDKN2AIP, LOC642661, HUS1B, RAB28, GAST, SMCR8, MAB21L2, THBS1,
LRRFIP1, TDRD7, EIF4BP3, NELFA, LRIT1, MIOX, ITIH6, TAFA2, RPL37A, C1QTNF7, RSL24D1, MIPOL1, PITX3, ZNF799, PABPC5, GPRIN3, ACY3, BTBD18, GPR142, RPSA, CHTF8, IFNA1, APOA4, RPL17P50, RSPH6A,
MPC2, ZNF761, CRHR2, PRKRA, UBE2E3, GRM2, SLC22A20P, MYO15B, CHL1, RPS3A, REP15, TSC22D1, CDC42BPB, C15orf40, KRTAP19-5, KRTAP5-11, BMP10, BHLHE23, C6orf141, LGR5, EOLA1-DT, GRIP2, ADRA1A, PTPN4, CSN3,
NHS, LYSMD3, L1CAM, FAM180A, MRGPRD, ZNF485, GPR75, LOC442517, OXLD1, DEFB126, INTS1, PCDH11X, RASL11B, TBC1D29P, GALNT8, CCDC177, PRSS57, KLHL29, TBX10, CCL22, RAMP2-AS1, ASTE1, SLC2A3, C19orf67, YPEL1,
MBD3L3, PTPRU, GPHB5, ZZZ3, ZNF624, CCDC112, ARL10, COG6, OLMALINC, PRKCZ, OPTC, LINC01548, NPAP1, FOXB2, TMCC3, SSBP3, KIF16B, PI3, TNNT2, TPSD1, ABCG8, TP53TG3, RAPGEF5, COBL, ZNF425,
NPAS2, CLDN9, C10orf95, CYP2W1, PCDH11Y, MOSMO, TNFAIP8, DUOXA1, FLJ36848, OR5D14, SMPD1, AANAT, RAB40AL, SLC22A31, LRRC15, KBTBD6, SCRT2, CCR9, ZNF844, PANK1, LTB4R, TMEM131, WASH7P, GLTPD2, LOC100289290,
KIAA0087, GDF9, CFAP20DC, OR8G2P, NUCB1, MTRES1, ROBO1, PPP1R15B, CFB, OR6M1, LOC388248, ADCK1, ZNF248, PABPC3, CETN1, LINC00052, KRTAP4-4, C20orf181, RBM11, BMF, TNFAIP2, OR2B11, CLDND2, BMS1P4, MARK1,
DUSP23, CDK7, CCDC32, EPHX4, FOXB1, AIFM1, GPR179, DSTNP3, NIPSNAP3B, TRPV3, EIF4A2, CRY1, FAM184B, TTC16, ZNF578, CDK15, ZNF137P, LOC90246, SYN1, TRIM14, PCSK9, OR6K6, PCSK7, ODAPH, FLJ34521,
PTPRR, MST1, FUT6, TTC1, OR5V1, LARS2, ISCA1, ZFR2, NEXMIF, DYNLT2, DNAJC19, PPIAP26, FBXW10, COL6A5, OR5H1, LRRC74BNL, LOC100132147, CHRM1, LOC400553, LOC642929, ZC3H7A, KERA, MYBPC3, OR11H12, AP4S1,
MEP1A, OR1I1, ZNF616, LINC02907, HTR7P1, OR10G7, MYBPH, KRTAP10-2, LVRN, LOC440173, PSD3, SLC45A4, ZNF460, WNT2B, LOC100129484, SLC39A14, ABCC11, ZNF496, ANKRD33, LINC03124, LOC439951, MLST8, ANKRD36C, TPT1, SEPTIN14,
BICRA, PAIP1, MUC21, FPR2, KRTAP9-2, IER3, PKD1P1, OR4F21, GLYATL3, SPANXA2-OT1, ATAD3C, DNAH2, GHRHR, TTLL13, TCF23, GPR31, OTUD7A, KCNG3, DPM2, CASP16P, LYRM7, SLC36A2, TMIE, AGBL2, HAGLR,
LCE5A, RPL32, OR1S2, MYH4, USP43, MMP23A, ZNF547, ZNF639, RPL5, ZNF813, CMPK1, ICE1, DNAJC2, RIPPLY2, NIM1K, MIDEAS, P2RX5, ZNF385B, LINC00319, GSKIP, XTBD1, LY6E, KHDRBS2, NDOR1, KRTAP19-7,
GALR3, SGCA, LOC100288233, MTMR12, PPP6R1, MYL7, GIPC3, LGSN, BLK, PTER, TMEM239, ZFP30, GDPD1, GALC, TAS2R41, ALX3, TMEM72, PROKR2, R3HDML, MATR3, AGAP9, PCDHAC1, ALG2, SUMO1P1, RMDN2,
KRTAP6-1, RAB27B, NACA4P, RTBDN, CLIP1, KCNV1, SLC6A5, LRCH2, LOC399900, HTR1A, ANKRD2, GCC2, DEMA1, RTP2, GPR52, SLC17A4, LINC00261, PSD4, PHOX2A, HSPB6, KRTAP10-5, CD46, COIL, PWWP3B, ZNF225,
FAM220A, ST20, GPR150, SLC22A13, VPREB1, MYO3A, KRT35, MYRF, RPP25, WDR7, ZNF205, LOC154761, PODXL, ZNF669, RPLP2, SEC16B, OR2J2, SSR4P1, NRIP2, LINC00239, TBC1D3P5, CATSPERQ, TMEM277P, FLJ37201, HES2,
DTNB, SYDE1, KLHL33, NDUFB1, TADA1, MOS, BIK, TNRC18, SOX18, SPESP1, A1BG, TNP1, KRTAP19-4, ICAM4, GPR15, BEX1, BAHD1, NAA15, POMC, LOC157562, ARHGAP27, ITGB1BP1, EVX2, CD300C, KRTAP2-4,
DEFB128, PDCD4-AS1, RYR2, TAOK3, ZNF341, SLC35G5, EN1, SH2D2A, INS, KRTAP19-8, DBIL5P, HAND1, WHAMM, ZNF223, CBLN4, C20orf203, TUBAL3, C4orf50, SPMIP8, OR10A6, LOC100129478, HOXB7, NORAD, RC3H2, ZNF876P,
FHIP1A, RERGL, PTBP2, HSD17B7P2, RPL24, HTR3D, PGAP2, LRRC10, LEAP2, DDX10, CD8A, ESRP2, GBA1LP, ZNF471, SCUBE1, LINC00205, CAPZA2, KRTAP4-5, ABHD10, MIP, SEC23IP, INHBE, ETV2, LRRC3, LINC01002,
ZBED8L, OR10V1, RABEP1, POU2F2, DCP2, ST6GAL2, ZMYM5, GUCA2B, GPAT2, FCRL1, PLEKHA3, AKR1B10P1, TBX19, BATF3, TMCO2, LEMD2, ZNF596, HTR1F, ZNF92, KLHL11, MBLAC2, TASOR2, KCNH7, IQCJ, SCAMP5,
ADAMDEC1, GDPD3, TGFA, CTLA4, TRPC4, ZCWPW1, OR6N1, POLA1, MYRF-AS1, C2CD4A, MSL3B, PDZD4, ABI2, OR4X2, LOC100129434, CSGALNACT2, CLEC2A, OR52R1, HIC2, OR51G2, PSMA2, FAAP24, PHOSPHO1, CXCL2, ATP5PB,
LOC729173, ZNF283, TMC3, ZNF703, LEFTY1, GPR78, LOC650157, FAAP20, SERF1B, SPINK4, PPFIBP1, COA8, LOC100131479, PITX2, IFNL3, KDM5D, MAS1, SLC1A1, LINC02901, PCDHAC2, ZNF845, PRM2, RPL13AP3, MAGEB4, SPATA7,
KRTAP19-2, LINC01233, IQCF5, TPT1P8, SIAH2, ZNF705D, GNA15, SLC25A46, XCL2, KDM4C, TTC36, DOK2, AMELY, EXOC3L4, ZC2HC1A, RPL23AP32, GRAMD4, LOC100130987, AREG, SPATC1L, NDUFB5, CNR2, RNF222, NDUFS5P2, SCGB1C1,
OR9G1, ZNF277, HOXD9, ALDH3B2, PLXND1, NDUFS5P7, FAM138F, FAM241A, RASD2, XCL1, LINC01312, C20orf141, RUFY4, TTC21A, BICDL1, SEMG2, SIX5, ZNF630, COMMD8, KRTAP19-6, OR52W1, IL17REL, AGER, JAKMIP2, ADAM7,
ZNF350, OXER1, DCK, SMG1P2, PIP5K1P1, OR2T27, TREH, DTX4, LIME1, VPS37C, UQCC6, UGT2B15, OR5K3, CLEC12A, FUZ, PRDM10, TRUB2, IDO1, HOXB13, PSMC6, PRSS21, TENM4, GAS8-AS1, FOXD3, SDCCAG8,
ZNF26, FGFR4, ZNF345, RBM38, TMIGD2, COL27A1, PP14571, CASZ1, KIDINS220, ARSH, CD24, PIK3R5, PIK3AP1, ATOH7, MTX2, FGF16, NCR2, MSLN, FAM167A-AS1, MAGEC1, ZNF674, BHLHE40, MINK1, ARMCX6, ZNF329,
RPL13A, HOXD11, ARFGAP3, GJB3, SNX16, ESM1, MSLNL, SWT1, ABCE1, CRYGS, SLC10A1, ATG4A, IRS2, SNRNP27, NPFFR1, TRIM71, FBXW11, TRPV6, CELA2B, FAM157A, AOAH, KLHL36, CABP4, HSPG2, FAM228B,
KRTAP21-2, SUFU, RABEP2, LMX1A, CFDP1, TUT1, TRIM72, INTS4P2, ZNF697, KRTAP9-8, LCN8, ZBTB48, SERTAD2, OR2T1, SUMO2, ANKRD20A12P, ZNF18, POTEA, FAM135A, LINC00661, CASKIN1, MFSD6, NOP14, METTL4, UGT2A1,
TRIM60, ZFP62, CLLU1, CNFN, EIF1AX, LARP1BP1, OR13H1, P2RY4, ZNF785, TNK2, OR2H2, FLJ40288, ICOSLG, TMEM40, LOC100132705, MRPL52, KLHL40, GPR88, OR4D11, ZNG1F, SLC29A2, RIPK4, SRPK3, ZFAND1, LCE3A,
ZBP1, SPDEF, MACIR, ZNF702P, IL12B, ATP5MC1P5, CNNM1, MISP, OR1G1, DNAH17, ZNF569, NLRP8, ATXN10, ID2, WAS, PRICKLE3, RYR3, PSG9, ATP6V1E2, SNX9, PRKACB, AMHR2, TAS2R20, PLCXD2, FBXO22,
DDX3X, FGD6, HOXD13, TLR2, CACFD1, WDR81, ZNF529, TSC22D2, SYCN, OTOF, ANKRD36BP2, OR6W1P, RAP2A, SRP9, KRT13, PLCXD3, SACK1E, MBD5, CABP5, CSH1, APBA3, ZNF229, TNFSF14, MUSK, PGBDF,
ADM5, YY2, NR2F2-AS1, SGK1, NPY4R, TMEM105, PARP10, ZFP41, GSTA4, ADAMTSL4-AS1, FOXE3, MIR600HG, C18ORF21, ZNF706, SUMO1, ADAMTSL5, TGFB2, TLX3, RSKR, GAS1, SDHAP1, NPBWR1, VPREB3, LINC00917, LOC100132304,
SLC28A1, RAX2, ZNF566, MUC4, GDF10, CRNN, LOC100130093, LINC00663, TFAP2D, DPYD, TNFSF13B, VN1R64P, GZMB, PANX3, TSPY1, LOC644794, PRPF39, ZNF814, PITPNB, PCNP, ZMYND15, CD226, C1orf210, TRIM7, ZNF296,
URAD, SS18L2, SCAND3, OR2AE1, MAP4K3, OR8H1, EID2, RBM34, THEMIS, PNPLA1, SMIM1, ZNF160, CSNK1A1L, RPL15, GOLPH3, BORCS8-MEF2B, NOS1AP, TUBB2B, THSD7A, KIRREL1, RAD21, SNHG7, ANKRD27, CEBPE, TXNL1,
MS4A12, TBCB, BSPH1, CACNA1B, BEST4, ALLC, IYD, TOMM70, WFDC5, STX11, DMTN, C15orf61, DMWD, OR10H5, KLK12, ARHGAP5-AS1, ZNF826P, WFDC13, TTTY14, RAB40B, ADAMTS10, LOC390760, ZNF138, OSGIN1, NHERF2,
LOC648987, SPMIP3, ZDHHC19, FCER2, RPS6KL1, PRSS42P, MEPE, HOOK1, TNR, KLHL30, HOXA6, CACNA1I, RBBP8NL, STX19, LINC01126, CCDC70, ZFP57, OR51I2, KRTAP2-3, MBD1, CCL17, LOC100132658, PPEF1, ABHD18, DLL3,
ZNF808, TPSAB1, PILRA, SPRR1B, PRSS58, FN3K, UBE2B, DBF4B, PDE6G, RPS25, TNKS, MIGA2, KCNS1, AVPR2, ZSCAN21, MST1P2, ZNF274, PDK1, LOC613038, ZNF420, KCTD18, SYCP3, NR5A2, FTCD, FAAP100,
LHFPL5, CBX3P2, NDST1, ODF1, FRG1BP, SLC6A6, ZBTB40, LOC729683, CCZ1, PCYOX1, EBF2, MPHOSPH10, KCNB2, OR2G6, WT1-AS, OVOL3, REPS2, VAMP4, IFNA4, UBL4A, EFNB2, LRRC61, CENPB, CYB561D1, TGM1,
CHST8, REXO4, AFG2A, TMPRSS11F, RPS18, SLC22A11, USP17L25, SH3BP5L, OR13J1, ISLR2, LRG1, SEC24D, AGAP2, SRD5A1, NSA2, SMS, LOC646870, CXCL17, CCK, GPR119, LGALS9, RPAP3, OR2A2, NKX2-6, RBP2,
GPX5, OR1A2, SACK1A, UCN3, FLJ20518, FGF4, RPL17, ZNF79, TTC22, LGALS8, AARD, MRGPRG-AS1, LCE1E, SYCP2, KRT28, LINC00670, C11orf42, PCDHB19P, ZNF660, LPGAT1, FOXR1, KRT79, MARCHF4, CRYBB3, NBEA,
GLRX2, RNF32, LOC643085, CTPS2, LMAN1L, SEL1L, R3HDM2, ABCA12, KLKB1, COPS7B, ACTL9, RGSL1, KLK3, C7orf25, MARCKS, SOCS3, CAMSAP1, JOSD2, ZNF431, RAP2B, KISS1R, SLAMF6, HMGB3P30, ADI1, YIPF5,
OR51F1, PAX5, SLC36A3, RPS6KA3, TTTY21, KRTAP12-1, RPL27, SULT1C2, MRPS6, DUS1L, ZNF789, TMEM61, OR3A1, TTC9, STC1, ANKRD53, DKFZP434A062, DAB2IP, NOP56P2, LOC100289026, NBEAL2, DUSP12, CALB1, C11orf58, ZNF709,
PJVK, TRAF3, TDRG1, LY6G6E, CMAS, VWA3A, SOAT2, GML, USH2A, DEFB135, TCFL5, TNF, NAT8B, TBKBP1, SH3TC1, ACTL10, LOC391322, ZFP3, NMUR2, OR6C65, FRMD1, PSMD6, LOC100128364, EXOC3L1, KCNK4,
CGB5, EPS8L3, PDE4C, SLC25A16, ANKRD36B, PROX2, ACAT1, ARMC7, PDCL2, NYX, KRTAP4-1, SLC60A1, PRCD, SPATA31H1, HYKK, LRRC37A16P, HYLS1, RNASE7, TMEM125, LINC00615, WDR45B, MCCD1, HES7, ZBTB1, LAGE3P1,
H2BW2, XKRY, RNF207, AOC4P, ZNF202, GH2, GOLGA6C, KISS1, TAAR5, LBX2-AS1, CHML, MICU1, SLC5A5, DNAAF6, ZNF671, NBPF4, SBDS, TLX1NB, ATL2, LAMB2P1, FTMT, NADK2, LCN1, KRTAP23-1, SETSIP,
LGALS14, SLC47A2, REEP6, NKG7, SMARCA1, HCAR2, SH3RF3-AS1, KRTAP4-12, ARMC12, CEBPA, OR2T34, TGM5, UPK3B, CES3, PUS7L, PCIF1, ZNF676, ALG11, S100G, C22orf46P, MUC6, ATF5, SULT1A3, RPUSD1, ETV1,
TGIF2LX, SH3BGR, NAIF1, SPTBN2, LRRC37A6P, APCDD1L, PFDN5, HNRNPU, ZNF81, PRB3, GDF5, RBM18, FAM174A, NTN5, FAM90A27P, CCZ1B, AOC2, HOXC5, PHYHIP, GRB7, ACSM6, OR2C1, PDP1, ZNF550, CTRC,
FNTB, C2CD4D, SLC45A2, MAP2K7, ITIH1, IRAG1-AS1, CD200R1, PCDH15, CUTALP, SPINK7, HSD17B3, MYO1H, NLRP1, TAFA1, SIGLEC1, GAB4, NUDCD3, ALPP, C10orf62, MAPK6, SIRPD, PNPLA5, TLX2, NEU2, SCARF1,
DCAF10, CSNK1D, UNKL, IFT52, GPR61, LBX1, PKDCC, TMEM191B, FAM76A, NGRN, IL25, CRLF1, FIGLA, ZDBF2, MRGPRX4, PFKFB2, USP44, TCL6, LRRC41, C3P1, KRT14, STMN2, LOC100131943, ARNT2, THRB,
CASQ2, UGT3A1, BLZF1, NR5A1, OR2Z1, PYDC1, KLHDC7A, MYL3, ADAM28, GZMM, LINC00315, H3C12, MAFF, CD177, ZNF736, SLAMF7, NFU1, PTGIS, ODAM, NAXD, DMXL2, RPL22, CYP4Z2P, SPATA2L, ARHGAP42,
SPANXN4, KRTAP9-4, IBA57, PLA2G4F, DPH6, SLC13A2, DNTTIP2, VIPR1, LINC00574, LCE4A, ITGBL1, PARD6G, BCL2L1, RPL23A, DDN, RLIM, ETFRF1, PLEKHG7, CDC42EP5, TSPAN16, OR6B3, C9orf163, LCE2A, ZNF607, ADRB3,
CLPS, GGTLC2, KRTAP10-3, LRP5L, DEFB118, GHSR, THAP9, KDM8, CYP2D6, RCVRN, NLGN4Y, NPB, FAM25C, VMAC, CORO7, ZNF705A, KRT17, FTCDNL1, HAP1, UBA2, LTN1, ZBTB34, PIK3CG, CRYBB2, WNT6,
SNORD81, WWP2, ERF, FLJ32790, EN2, SPATA12, TOMM20, PTPN22, SSTR5, R3HDM1, OPN1LW, CR1, SYT8, ZNF549, CENPO, SCGB2B2, PRDM15, LMX1B, ART3, BAALC, SRRM5, LOC100289350, SCNN1D, RPS23, LOC554207,
HOMER1, BROX, ZNF841, CYP1A2, GCNA, TTLL3, TMPRSS11E, MS4A3, MYOD1, RAB40A, CDH26, FCGR2A, FLJ22184, KRTAP19-1, C18orf32, IKBKG

Gene list: layer IIIu of area 35r
